Organism: Homo sapiens
Source: Harmonizome dataset DisGeNET Gene-Disease Associations
Set type: disease
Association: gene-disease associations curated from genetic association studies
Measurement: genetic association by data aggregation from genome-wide association and other genetic association studies

Genes (10):
- NRG1 (neuregulin 1)
- TNF (tumor necrosis factor)
- ERBB3 (erb-b2 receptor tyrosine kinase 3)
- ADRA2C (adrenoceptor alpha 2C)
- EDN1 (endothelin 1)
- EGFR (epidermal growth factor receptor)
- BNIP3L (BCL2 interacting protein 3 like)
- GDF15 (growth differentiation factor 15)
- ACE (angiotensin I converting enzyme)
- CYP11B2 (cytochrome P450 family 11 subfamily B member 2)

Set: Chronic Systolic Heart Failure
Link: https://www.disgenet.org/browser/0/1/0/C1135194
